Kinase: STK3 (serine/threonine kinase 3)
Species: Homo sapiens
Database: KEA3, PhosphoSitePlus 2021 library
Content: substrates from PhosphoSitePlus

Substrates (10):
YAP1 ABL1 STK3 MAP1LC3B LATS1 MOB1B SAV1 MOB1A NEK2 PRKCA
